Organism: Xenopus tropicalis
Source: Gene Ontology annotations
Aspect: biological process
Evidence codes: IBA biological aspect of ancestor

Genes annotated directly (1):
- ttc39c (tetratricopeptide repeat domain 39C): involved in, IBA

Further genes annotated to more specific terms (2):
otop1, otop1.2

GO term: otolith morphogenesis
The process in which the anatomical structures of an otolith are generated and organized.
Identifier: GO:0032474
Parent terms: is a embryonic morphogenesis; part of inner ear morphogenesis; part of otolith development
Child terms with annotated genes: otolith formation (2)
